response to ionizing radiation (GO:0010212)
Caenorhabditis elegans, WormEnrichr library GO Biological Process 2018

Set type: genes annotated to a Gene Ontology biological process

Genes (26):
smk-1, him-1, srlf-34, baf-1, rad-51, him-6, clec-47, parg-2, tank-1, cyp-14A5, msh-2, clk-2, fsn-1, rcq-5, irg-6, K08D8.5, mul-1, parg-1, wrn-1, atm-1, abl-1, lem-3, lem-2, umps-1, hpr-9,
emr-1
